Organism: Homo sapiens
Source: Enrichr library Virus-Host PPI P-HIPSTer 2020
Set type: human proteins that interact, or are predicted to interact, with a virus or viral protein
Resource: http://phipster.org/

Genes (21):
ACBD7, APP, BAG3, BRCA1, CAND1, CDK2, CUL1, CUL3, ELAVL1, ESR1, GRB2, H2AX, ING2, NPM1, PTK2, PTK2B, SKP1, SNX6, SUMO2, TP53, UBC

Gene set: Human rhinovirus QCE 3D
